Transcription factor: Hoxa4 (homeobox A4)
Species: Mus musculus
Database: TFLink, small- and large-scale evidence

Targets (2):
- Hoxa4 (homeobox A4)
- Th (tyrosine hydroxylase)
